Gene list: Ion Channel Regulator Activity (GO:0099106)
Species: Homo sapiens
Database: Enrichr library GO Molecular Function 2026
Set type: genes annotated to a Gene Ontology molecular function
Resource: http://www.geneontology.org/

Genes (134):
FKBP1B, KCNE3, GLRX, FXYD3, ENSA, SCN2B, ATP2B4, KCNG3, ARPP19, KCNAB3, REM1, KCNE5, CABP4, KCNAB1, LAMP1, DRD4, ADRB2, PDE4D, CAV3, KCNMB2, KCNIP3, LAMP2, STOML1, STAC, CALM2,
DPP6, SUMO1, CFTR, SCN3B, CALM1, SGK3, NRXN2, STIMATE, KCNMB3, NPY, STAC3, FXYD4, LRRC26, KCNS1, STOML3, STK39, KCNIP2, CHRNA7, CALM3, CLCN2, CABP2, GPLD1, KCNMB1, FGF12, TMPRSS3,
SNTA1, PDE4B, NEDD4L, FXYD6, KCNB2, WNK4, KCNG4, RASA3, KCNG2, CACNG6, AMIGO1, KCNG1, KCNE2, FGF14, KCNF1, RANGRF, PKP2, CABP1, GEM, RRAD, STIM1, KCNMB4, KCNV2, KCNV1, AKAP9,
SCN4B, TMC7, CACNB3, SGK1, SRI, CACNB1, ATP2A3, NRXN1, FKBP1A, YWHAE, CACNB4, SLC5A3, NOS1, YWHAH, NPY2R, KCNIP1, PTPN3, PRKG1, FGF13, FXYD1, KCNIP4, BSND, STAC2, TMEM168, KCNAB2,
DPP10, NHERF4, CACNG1, FXYD2, SGK2, FXYD5, STOM, KCNS2, ANK3, RACK1, KCNE4, KCNB1, CACNG7, FGF11, DLG1, SCN1B, ABCC9, ANKRD36C, OXSR1, STIM2, KCNS3, FLNA, ATP2A2, AGT, KCNE1,
CACNG8, GPD1L, FXYD7, CABP5, DRD2, NHERF1, CHP1, CACNG4, REM2
